Inositol 1,4,5-trisphosphate
Homo sapiens, Harmonizome dataset HMDB Metabolites of Enzymes

Link: http://www.hmdb.ca/metabolites/HMDB01498
Set type: metabolite
Association: protein-metabolite associations by manual literature curation
Measurement: association by literature curation

Genes (25):
INPP5A, INPP5J, INPP5K, INPPL1, IPMK, ITPKA, ITPKB, ITPKC, ITPR1, ITPR2, ITPR3, MINPP1, PLCB1, PLCB2, PLCB3, PLCB4, PLCD1, PLCD3, PLCD4, PLCE1, PLCG1, PLCG2, PLCH1, PLCH2, PLCZ1
